Nuclear membrane part
Homo sapiens, Enrichr library Jensen COMPARTMENTS

Set type: proteins located in a subcellular compartment
Resource: http://compartments.jensenlab.org/

Genes (15):
- P2RX3 (purinergic receptor P2X 3)
- SUN2 (Sad1 and UNC84 domain containing 2)
- P2RX4 (purinergic receptor P2X 4)
- P2RX6 (purinergic receptor P2X 6)
- TMEM43 (transmembrane protein 43)
- LBR (lamin B receptor)
- MAJIN (membrane anchored junction protein)
- P2RX1 (purinergic receptor P2X 1)
- LEMD3 (LEM domain containing 3)
- SUN1 (Sad1 and UNC84 domain containing 1)
- P2RX7 (purinergic receptor P2X 7)
- ANKLE1 (ankyrin repeat and LEM domain containing 1)
- SYNE4 (spectrin repeat containing nuclear envelope family member 4)
- P2RX2 (purinergic receptor P2X 2)
- P2RX5 (purinergic receptor P2X 5)
